maturation of LSU-rRNA from tricistronic rRNA transcript (SSU-rRNA, 5.8S rRNA, LSU-rRNA)
Gallus gallus, Gene Ontology annotations

Any process involved in the maturation of a precursor Large SubUnit (LSU) ribosomal RNA (rRNA) molecule into a mature LSU-rRNA molecule from the pre-rRNA molecule originally produced as a tricistronic rRNA transcript that contains the Small Subunit (SSU) rRNA, 5.8S rRNA, and Large Subunit (LSU) in that order from 5' to 3' along the primary transcript.

Identifier: GO:0000463
Parent terms: is a maturation of LSU-rRNA
Child terms with annotated genes: cleavage in ITS2 between 5.8S rRNA and LSU-rRNA of tricistronic rRNA transcript (SSU-rRNA, 5.8S rRNA, LSU-rRNA) (3)
Aspect: biological process
Evidence codes: IBA biological aspect of ancestor; IEA electronic annotation

Genes annotated directly (4):
- RPL35 (ribosomal protein L35): involved in, IEA; IBA
- BOP1 (block of proliferation 1): involved in, IBA; IEA
- WDR12 (WD repeat domain 12): involved in, IBA; IEA
- PES1 (pescadillo ribosomal biogenesis factor 1): involved in, IBA; IEA

Genes annotated directly: involved in, IBA (13):
- PAK1IP1 (PAK1 interacting protein 1)
- RBM34 (RNA binding motif protein 34)
- ZNHIT6 (zinc finger HIT-type containing 6)
- URB1 (URB1 ribosome biogenesis homolog)
- DDX18 (DEAD-box helicase 18)
- NSA2 (NSA2, ribosome biogenesis homolog)
- RPF2 (ribosome production factor 2 homolog)
- DDX54 (DEAD-box helicase 54)
- MAK16 (MAK16 homolog)
- RRP15 (ribosomal RNA processing 15 homolog)
- FTSJ3 (FtsJ homolog 3)
- LOC107051197 (suppressor of SWI4 1 homolog)
- RPL7 (ribosomal protein L7)

Further genes annotated to more specific terms (2):
NOL9, RPL37
